# luminal surveillance complex

Organism: Bos taurus
Source: Gene Ontology annotations
Aspect: cellular component
Evidence codes: IEA electronic annotation

A multiprotein complex that recognizes ERAD-luminal misfolded substrates and brings them to the ubiquitination/extraction machinery. In yeast, this complex consists of Yos9p, Kar2p and Hrd3p proteins.

Genes annotated directly (3):
- SYVN1 (synoviolin 1): part of, IEA
- SEL1L (SEL1L adaptor subunit of ERAD E3 ubiquitin ligase): part of, IEA
- ERLEC1 (endoplasmic reticulum lectin 1): part of, IEA

Identifier: GO:0034099
Parent terms: is a endoplasmic reticulum protein-containing complex; part of endoplasmic reticulum lumen
